Disease: Floating-Betalipoproteinemia
Species: Homo sapiens
Database: Rat Genome Database disease ontology annotations
Identifier: DOID:9003556
Parent terms: is a hyperlipoproteinemia type III
Evidence codes: IAGP association of genotype and phenotype

Genes annotated directly (1):
- APOE (apolipoprotein E): IAGP from ClinVar; IAGP from ClinVar PMID:10432380; IAGP from ClinVar PMID:22949395; 1 more
